integrin-mediated signaling pathway
Bos taurus, Gene Ontology annotations

The series of molecular signals initiated by an extracellular ligand binding to an integrin on the surface of a target cell, and ending with the regulation of a downstream cellular process, e.g. transcription.

Identifier: GO:0007229
Synonyms: integrin-mediated signalling pathway
Parent terms: is a cell surface receptor signaling pathway
Aspect: biological process
Evidence codes: IBA biological aspect of ancestor; IEA electronic annotation; ISS sequence or structural similarity

Genes annotated directly (6):
- FERMT3 (FERM domain containing kindlin 3): involved in, IEA; ISS
- PLPP3 (phospholipid phosphatase 3): acts upstream of, ISS
- ITGB1BP1 (integrin subunit beta 1 binding protein 1): involved in, ISS
- PTN (pleiotrophin): involved in, ISS
- ISG15 (ISG15 ubiquitin like modifier): involved in, ISS; IEA
- NME2 (NME/NM23 nucleoside diphosphate kinase 2): involved in, ISS; IEA

Genes annotated directly: involved in, IBA; IEA (9):
- ABL1 (ABL proto-oncogene 1, non-receptor tyrosine kinase)
- ADAM15 (ADAM metallopeptidase domain 15)
- ILK (integrin linked kinase)
- ITGA10 (integrin subunit alpha 10)
- ITGA11 (integrin subunit alpha 11)
- ITGA5 (integrin subunit alpha 5)
- ITGAV (integrin subunit alpha V)
- ITGB2 (integrin subunit beta 2)
- ITGB8 (integrin subunit beta 8)

Genes annotated directly: involved in, IEA (22):
SRC, FERMT1, NRP1, SEMA7A, LAMA5, FERMT2, THY1, ZYX, FCER1G, ICAM3, MADCAM1, PLEK, TEC, CUL3, FYB1, TLN1, PTK2B, FN1, APOA1, SYK, BCAR1, ITGB7

Genes annotated directly: involved in, IBA (14):
- ITGAE (integrin subunit alpha E)
- LOC101904063 (integrin alpha-X)
- ITGA9 (integrin subunit alpha 9)
- ITGA7 (integrin subunit alpha 7)
- ITGA1 (integrin subunit alpha 1)
- ITGAL (integrin subunit alpha L)
- ITGB6 (integrin subunit beta 6)
- ITGB3 (integrin subunit beta 3)
- ITGA4 (integrin subunit alpha 4)
- ITGAD (integrin subunit alpha D)
- ITGA2 (integrin subunit alpha 2)
- ITGBL1 (integrin subunit beta like 1)
- ITGA3 (integrin subunit alpha 3)
- ITGB1 (integrin subunit beta 1)

Genes annotated directly: involved in, IEA; IBA (4):
- FYB2 (FYN binding protein 2)
- ITGB4 (integrin subunit beta 4)
- ITGB5 (integrin subunit beta 5)
- PRAM1 (PML-RARA regulated adaptor molecule 1)
